# mitotic G2 DNA damage checkpoint signaling

Organism: Aspergillus nidulans FGSC A4
Source: Gene Ontology annotations
Aspect: biological process
Evidence codes: IBA biological aspect of ancestor; IEA electronic annotation

A mitotic cell cycle checkpoint that detects and negatively regulates progression through the G2/M transition of the cell cycle in response to DNA damage.

Genes annotated directly (5):
- ANIA_00556 (MRX complex nuclease subunit): involved in, IBA
- ANIA_03372 (protein scaA): involved in, IBA; IEA
- ANIA_04571 (uncharacterized protein): involved in, IBA
- ANIA_05494 (serine/threonine protein kinase chkA): involved in, IBA; IEA
- ANIA_06896 (BRCT domain protein): involved in, IBA

Identifier: GO:0007095
Synonyms: G2/M transition DNA damage checkpoint; mitotic cell cycle G2/M transition DNA damage checkpoint; mitotic G2 DNA damage checkpoint; signal transduction involved in G2 DNA damage checkpoint; signal transduction involved in G2/M transition DNA damage checkpoint; signal transduction involved in mitotic G2 DNA damage checkpoint
Parent terms: is a mitotic DNA damage checkpoint signaling; is a mitotic G2/M transition checkpoint
